Organism: Homo sapiens
Source: Harmonizome dataset GeneRIF Biological Term Annotations
Set type: biological term
Association: gene-biological term associations from literature-supported statements describing functions of genes
Measurement: association by literature curation

Genes (91):
ABCC3, ABCG2, ACE, ADAM10, ADAM17, AKR1B1, AMBP, ANO1, ARFGEF1, ATR, B2M, BIRC2, C3, CA9, CCND1, CD40, CD40LG, CD44, CDH1, CEACAM1, CFH, CLU, CMIP, COL3A1, CRYBB2,
CTNNB1, CTNNBIP1, CTNND1, CXADR, CXCL16, DCXR, DNAJB12, DNAJB14, EGFR, ENO1, EPCAM, ERBB3, EZR, FGF9, FGFR1, FGFR3, FZD6, GAS6, GBF1, GJB1, GPC3, GSTP1, HACD3, HLA-DQA1, HLA-DRB1,
HMGB1, HSP90AA1, ICAM1, IGF1R, IL6, KIT, MME, MPO, MUC1, MUC2, MUC5AC, MUC6, NHERF1, NOS3, NPHS1, NTRK3, P3H4, PARK7, PDPN, PECAM1, PI4KA, PLA2R1, PLAC1, PLAU, PLIN3,
PODXL, PRKCA, PRKCB, PTER, PTGS2, S1PR1, SCD, SERPINE1, SOD2, STAT4, THSD7A, TLR9, TNFSF11, TP53, WNT2, XIST

Gene list: membranous
